GO term: mitochondrial inner membrane
Species: Xenopus tropicalis
Database: Gene Ontology annotations
Description: The inner, i.e. lumen-facing, lipid bilayer of the mitochondrial envelope. It is highly folded to form cristae.
Identifier: GO:0005743
Synonyms: inner mitochondrial membrane; inner mitochondrion membrane; mitochondrion inner membrane
Parent terms: is a organelle inner membrane; is a mitochondrial membrane
Child terms with annotated genes: extrinsic component of mitochondrial inner membrane (5); mitochondrial crista junction (1); inner mitochondrial membrane protein complex (33)
Aspect: cellular component
Evidence codes: IBA biological aspect of ancestor; IEA electronic annotation; ISS sequence or structural similarity

Genes annotated directly (5):
- slc25a26 (solute carrier family 25 (S-adenosylmethionine carrier), member 26): located in, ISS; IEA | is active in, IBA
- letm1 (leucine zipper-EF-hand containing transmembrane protein 1): located in, IEA; ISS
- uqcc2 (ubiquinol-cytochrome c reductase complex assembly factor 2): located in, ISS
- smdt1 (single-pass membrane protein with aspartate-rich tail 1): is active in, ISS | located in, ISS; IEA
- slc25a42 (solute carrier family 25 member 42): is active in, ISS | located in, IEA

Genes annotated directly: located in, IEA | is active in, IBA (43):
coq2, cox6cl, slc25a30, atp5pd, dhodh, slc25a27, coq7, tmem11, slc25a16, ucp2, bcs1l, slc25a18, timm10b, slc25a13, abcb7, ndufs2, slc25a5, ndufaf3, mpc1, slc25a4, oxa1l, atp5pb, cox16, rcc1l, timm9,
trap1, exog, ucp3, abcb10, parl, cox6c, slc25a22l, etfdh, slc25a3, cyp11a1, pde2a, ppox, abcb8, cox11, atp5f1c, slc25a12, mrs2, ucp1

Genes annotated directly: located in, IEA (215):
slc25a36, pam16, coq5, bdh1a, mpc2, immp2l, atad3a, ndufv2, mrps6, atp5pf, coxfa4, timm44, sco1, mcub, tmem186, afg3l2, XB5730115, slc25a29, ndufb3, mrps9, micos13, mrpl48, ndufc2, mrps2l, uqcc6,
sco2, timm13, mrps11, uqcrc1, slc25a48, agk, XB5913757, stoml2, dnajc19, coa3, dusp18, atp5f1a, slc25a39, crata, mrpl27, mrpl38, ndufb2, mrps18a, LOC100495196, pisdl, gpd2, uqcr11, mrps5, slc25a25, coa8,
micos10, cox5b.2, ambp, timm23, fpgs, acadvl, LOC100490887, slc25a53, nnt, LOC101735170, timm50, coq3, uqcrfs1, phb1, mrpl14, ndufa2, mrpl43, slc25a32, immp1l, foxred1, acad9, chchd6, mrpl30, pmpca, slc25a37,
atp5po, alas1, mrps18c, immt, cox4i2, cox4i1, ndufb9, mrps7, alas2, aqp8, slc25a23, atp5me, uqcr10, ndufv1, hadha, ndufa6, chchd3, slc25a21, ndufa5, mrps16, surf1, ndufb1, coq10a, slc25a51, letmd1,
rps3, mrpl12, twnk, timm10, mt-nd5, crls1, atp5f1e, cox5b, mrpl58, ndufb6, mrpl16, cibar1, mrpl11, hadhb, guf1, ndufs6, cox7c, cox5a, ndufb4, uqcrh, timm21, ndufb10, ndufa1, letm2, nme6,
slc30a2, slc25a10, aifm1, ndufs1, micu2, ndufa12, mrps27, mt-nd1, mt-atp6, timm8a, mt-nd4l, mt-co2, cox20, ndufaf6, mrpl46, mrps17, mrpl4, timm17a, dusp14, timm8b, dnajc15, timm22, LOC100127750, mrpl3, uqcc3,
cox6a2, mpv17l2, mt-nd2, cox7a1, coq6, cox7b, slc25a28, ndufb8, coq4, gatm, pisd, uqcrq, slc25a34, mrpl1, sdhc, atp5mf, slc25a38, kcnk16, tafazzin, fech, uqcrc2, atp5f1d, atpaf2, ndufs5, afg3l1,
mrps25, apoo, myoc, ndufs4, romo1, mt-cyb, tamm41, cox7a2l, slc25a45, ndufb5, ndufa11, slc25a43, ckmt1b, slc25a24, cpt2, hccs, mrpl2, mrpl18, cyc1, coq10b, apool, spg7, micu3, slc25a22, ndufa8,
mt-co3, cox7a2, ndufa13, tmem242, mt-co1, eral1, ndufa3, ndufb7, opa1, flvcr1, slc25a47, timm17b, cox6a1, ndufa7, slc25a40

Genes annotated directly: located in, ISS; IEA (9):
atpaf1, mtg1, sdhb, uqcc4, mcu, mcur1, sdha, micu1, sdhd

Genes annotated directly: is active in, IBA (43):
- abcb1 (ATP binding cassette subfamily B member 1)
- abcb11.2 (ATP binding cassette subfamily B member 11, gene 2)
- abcb5 (ATP binding cassette subfamily B member 5)
- adck1 (aarF domain containing kinase 1)
- cd151 (CD151 molecule (Raph blood group))
- chdh (choline dehydrogenase)
- coa1 (cytochrome c oxidase assembly factor 1 homolog)
- coq9 (coenzyme Q9)
- cox15 (cytochrome c oxidase assembly homolog COX15)
- cox18 (cytochrome c oxidase assembly factor COX18)
- cse1l (CSE1 chromosome segregation 1-like)
- cyp24a1 (cytochrome P450 family 24 subfamily A member 1)
- cyp27a1 (cytochrome P450 family 27 subfamily A member 1 gene 1)
- cyp27a1.3 (cytochrome P450 family 27 subfamily A member 1 gene 3)
- cyp27c1 (cytochrome P450 family 27 subfamily C member 1)
- efhd1 (EF-hand domain family member D1)
- endog (endonuclease G)
- ghitm (growth hormone inducible transmembrane protein)
- hspd1 (heat shock protein family D (Hsp60) member 1)
- il17d (interleukin 17D)
- LOC100485969 (ATP-binding cassette sub-family B member 5)
- LOC100489744
- LOC100494740
- LOC100494753
- LOC100496967 (1,25-dihydroxyvitamin D(3) 24-hydroxylase, mitochondrial)
- LOC101731070
- LOC116407844
- maip1 (matrix AAA peptidase interacting protein 1)
- noa1 (nitric oxide associated 1)
- ociad2 (OCIA domain containing 2)
- oma1 (OMA1 zinc metallopeptidase)
- pet100 (PET100 homolog)
- rdh13 (retinol dehydrogenase 13 (all-trans/9-cis))
- sfxn1 (sideroflexin 1)
- sfxn2 (sideroflexin 2)
- sfxn3 (sideroflexin 3)
- sfxn4 (sideroflexin 4)
- sfxn5 (sideroflexin 5)
- slc25a11 (solute carrier family 25 member 11)
- slc25a19 (solute carrier family 25 (mitochondrial thiamine pyrophosphate carrier), member 19)
- smim20 (small integral membrane protein 20)
- ttc19 (tetratricopeptide repeat domain 19)
- yme1l1 (YME1 like 1 ATPase)

Further genes annotated to more specific terms (4):
grpel2 timm29 grpel1 pdss1
